REACTOME_BINDING_AND_UPTAKE_OF_LIGANDS_BY_SCAVENGER_RECEPTORS
Mus musculus, MSigDB 2026.2.Mm, Reactome pathways

Binding and Uptake of Ligands by Scavenger Receptors

Exact source: R-MMU-2173782

Members (142):
- Alb (albumin)
- Ambp (alpha 1 microglobulin/bikunin precursor)
- Apoa1 (apolipoprotein A-I)
- Apob (apolipoprotein B)
- Apoe (apolipoprotein E)
- Apol10a (apolipoprotein L 10A)
- Apol10b (apolipoprotein L 10B)
- Apol11a (apolipoprotein L 11a)
- Apol11b (apolipoprotein L 11b)
- Apol7a (apolipoprotein L 7a)
- Apol7b (apolipoprotein L 7b)
- Apol7c (apolipoprotein L 7c)
- Apol7e (apolipoprotein L 7e)
- Apol8 (apolipoprotein L 8)
- Apol9a (apolipoprotein L 9a)
- Apol9b (apolipoprotein L 9b)
- Calr (calreticulin)
- Cd163 (CD163 antigen)
- Cd36 (CD36 molecule)
- Cd5l (CD5 antigen-like)
- Colec11 (collectin sub-family member 11)
- Hba-a1 (hemoglobin alpha, adult chain 1)
- Hbb-bs (hemoglobin, beta adult s chain)
- Hbb-bt (hemoglobin, beta adult t chain)
- Hmgb1 (high mobility group box 1)
- Hp (haptoglobin)
- Hpx (hemopexin)
- Hsp90b1 (heat shock protein 90, beta (Grp94), member 1)
- Igha (immunoglobulin heavy constant alpha)
- Ighv1-11 (immunoglobulin heavy variable 1-11)
- Ighv1-12 (immunoglobulin heavy variable 1-12)
- Ighv1-15 (immunoglobulin heavy variable 1-15)
- Ighv1-16 (immunoglobulin heavy variable 1-16)
- Ighv1-18 (immunoglobulin heavy variable 1-18)
- Ighv1-19 (immunoglobulin heavy variable 1-19)
- Ighv1-20 (immunoglobulin heavy variable 1-20)
- Ighv1-22 (immunoglobulin heavy variable 1-22)
- Ighv1-23 (immunoglobulin heavy variable 1-23)
- Ighv1-24 (immunoglobulin heavy variable 1-24)
- Ighv1-26 (immunoglobulin heavy variable 1-26)
- Ighv1-31 (immunoglobulin heavy variable 1-31)
- Ighv1-34 (immunoglobulin heavy variable 1-34)
- Ighv1-36 (immunoglobulin heavy variable 1-36)
- Ighv1-37 (immunoglobulin heavy variable 1-37)
- Ighv1-39 (immunoglobulin heavy variable 1-39)
- Ighv1-4 (immunoglobulin heavy variable 1-4)
- Ighv1-42 (immunoglobulin heavy variable 1-42)
- Ighv1-43 (immunoglobulin heavy variable 1-43)
- Ighv1-47 (immunoglobulin heavy variable 1-47)
- Ighv1-49 (immunoglobulin heavy variable 1-49)
- Ighv1-5 (immunoglobulin heavy variable 1-5)
- Ighv1-50 (immunoglobulin heavy variable 1-50)
- Ighv1-52 (immunoglobulin heavy variable 1-52)
- Ighv1-53 (immunoglobulin heavy variable 1-53)
- Ighv1-54 (immunoglobulin heavy variable 1-54)
- Ighv1-55 (immunoglobulin heavy variable 1-55)
- Ighv1-56 (immunoglobulin heavy variable 1-56)
- Ighv1-58 (immunoglobulin heavy variable 1-58)
- Ighv1-59 (immunoglobulin heavy variable 1-59)
- Ighv1-61 (immunoglobulin heavy variable 1-61)
- Ighv1-62-2 (immunoglobulin heavy variable 1-62-2)
- Ighv1-62-3 (immunoglobulin heavy variable 1-62-3)
- Ighv1-63 (immunoglobulin heavy variable 1-63)
- Ighv1-64 (immunoglobulin heavy variable 1-64)
- Ighv1-66 (immunoglobulin heavy variable 1-66)
- Ighv1-67 (immunoglobulin heavy variable 1-67)
- Ighv1-69 (immunoglobulin heavy variable 1-69)
- Ighv1-7 (immunoglobulin heavy variable 1-7)
- Ighv1-71 (immunoglobulin heavy variable 1-71)
- Ighv1-72 (immunoglobulin heavy variable 1-72)
- Ighv1-74 (immunoglobulin heavy variable 1-74)
- Ighv1-75 (immunoglobulin heavy variable 1-75)
- Ighv1-76 (immunoglobulin heavy variable 1-76)
- Ighv1-77 (immunoglobulin heavy variable 1-77)
- Ighv1-78 (immunoglobulin heavy variable 1-78)
- Ighv1-80 (immunoglobulin heavy variable 1-80)
- Ighv1-81 (immunoglobulin heavy variable 1-81)
- Ighv1-82 (immunoglobulin heavy variable 1-82)
- Ighv1-84 (immunoglobulin heavy variable 1-84)
- Ighv1-85 (immunoglobulin heavy variable 1-85)
- Ighv1-9 (immunoglobulin heavy variable 1-9)
- Ighv11-1 (immunoglobulin heavy variable 11-1)
- Ighv11-2 (immunoglobulin heavy variable 11-2)
- Ighv12-3 (immunoglobulin heavy variable 12-3)
- Ighv14-1 (immunoglobulin heavy variable 14-1)
- Ighv14-2 (immunoglobulin heavy variable 14-2)
- Ighv14-3 (immunoglobulin heavy variable 14-3)
- Ighv14-4 (immunoglobulin heavy variable 14-4)
- Ighv15-2 (immunoglobulin heavy variable 15-2)
- Ighv3-1 (immunoglobulin heavy variable 3-1)
- Ighv3-3 (immunoglobulin heavy variable 3-3)
- Ighv3-4 (immunoglobulin heavy variable 3-4)
- Ighv3-5 (immunoglobulin heavy variable 3-5)
- Ighv3-6 (immunoglobulin heavy variable 3-6)
- Ighv3-8 (immunoglobulin heavy variable 3-8)
- Ighv4-1 (immunoglobulin heavy variable 4-1)
- Ighv5-12 (immunoglobulin heavy variable 5-12)
- Ighv5-12-4 (immunoglobulin heavy variable 5-12-4)
- Ighv5-16 (immunoglobulin heavy variable 5-16)
- Ighv5-2 (immunoglobulin heavy variable 5-2)
- Ighv5-4 (immunoglobulin heavy variable 5-4)
- Ighv5-6 (immunoglobulin heavy variable 5-6)
- Ighv5-9 (immunoglobulin heavy variable 5-9)
- Ighv5-9-1 (immunoglobulin heavy variable 5-9-1)
- Ighv8-11 (immunoglobulin heavy variable 8-11)
- Ighv8-12 (immunoglobulin heavy variable 8-12)
- Ighv8-13 (immunoglobulin heavy variable 8-13)
- Ighv8-2 (immunoglobulin heavy variable 8-2)
- Ighv8-4 (immunoglobulin heavy variable 8-4)
- Ighv8-5 (immunoglobulin heavy variable 8-5)
- Ighv8-6 (immunoglobulin heavy variable 8-6)
- Ighv8-8 (immunoglobulin heavy variable 8-8)
- Ighv8-9 (immunoglobulin heavy variable 8-9)
- Igkv1-131 (immunoglobulin kappa variable 1-131)
- Igkv1-132 (immunoglobulin kappa variable 1-132)
- Igkv1-133 (immunoglobulin kappa variable 1-133)
- Igkv1-135 (immunoglobulin kappa variable 1-135)
- Igkv1-35 (immunoglobulin kappa variable 1-35)
- Igkv11-125 (immunoglobulin kappa variable 11-125)
- Igkv12-98 (immunoglobulin kappa variable 12-98)
- Igkv13-84 (immunoglobulin kappa chain variable 13-84)
- Igkv13-85 (immunoglobulin kappa chain variable 13-85)
- Igkv15-103 (immunoglobulin kappa chain variable 15-103)
- Igkv17-121 (immunoglobulin kappa variable 17-121)
- Igkv18-36 (immunoglobulin kappa chain variable 18-36)
- Igkv2-109 (immunoglobulin kappa variable 2-109)
- Igkv2-137 (immunoglobulin kappa chain variable 2-137)
- Igkv20-101-2 (immunoglobulin kappa chain variable 20-101-2)
- Igkv8-21 (immunoglobulin kappa variable 8-21)
- Iglc1 (immunoglobulin lambda constant 1)
- Iglc2 (immunoglobulin lambda constant 2)
- Igll1 (immunoglobulin lambda-like polypeptide 1)
- Jchain (immunoglobulin joining chain)
- Lrp1 (low density lipoprotein receptor-related protein 1)
- Masp1 (MBL associated serine protease 1)
- Msr1 (macrophage scavenger receptor 1)
- Prdx1 (peroxiredoxin 1)
- S100a9 (S100 calcium binding protein A9 (calgranulin B))
- Scarb1 (scavenger receptor class B, member 1)
- Sparc (secreted acidic cysteine rich glycoprotein)
- Stab1 (stabilin 1)
- Stab2 (stabilin 2)
